Organism: Mus musculus
Source: miEAA, GO Annotations indirect mature

microRNAs (30):
mmu-miR-539-3p, mmu-miR-5126, mmu-miR-425-5p, mmu-miR-3969, mmu-miR-541-5p, mmu-miR-669f-3p, mmu-miR-324-3p, mmu-miR-106b-5p, mmu-miR-466l-5p, mmu-miR-20b-5p, mmu-miR-1897-5p, mmu-miR-17-5p, mmu-miR-149-5p, mmu-miR-466i-5p, mmu-miR-381-3p, mmu-miR-106a-5p, mmu-miR-146a-3p, mmu-miR-24-3p, mmu-miR-5101, mmu-miR-466d-5p, mmu-miR-20a-5p, mmu-miR-9-5p, mmu-miR-30e-5p, mmu-miR-7b-5p, mmu-miR-466k,
mmu-miR-1264-3p, mmu-miR-301b-3p, mmu-miR-93-5p, mmu-miR-146a-5p, mmu-miR-145a-5p

microRNA set: sodium channel inhibitor activity (GO:0019871)
